# cellular component (GO:0005575) (part 2 of 2)

Organism: Homo sapiens
Source: miEAA, GO Annotations indirect mature

microRNAs, continued:
hsa-miR-4714-3p, hsa-miR-4715-3p, hsa-miR-4716-3p, hsa-miR-4716-5p, hsa-miR-4717-3p, hsa-miR-4717-5p, hsa-miR-4719, hsa-miR-4720-3p, hsa-miR-4720-5p, hsa-miR-4721, hsa-miR-4722-3p, hsa-miR-4722-5p, hsa-miR-4723-3p, hsa-miR-4723-5p, hsa-miR-4724-3p, hsa-miR-4724-5p, hsa-miR-4725-3p, hsa-miR-4726-3p, hsa-miR-4727-3p, hsa-miR-4727-5p, hsa-miR-4728-5p, hsa-miR-4731-3p, hsa-miR-4731-5p, hsa-miR-4733-3p, hsa-miR-4733-5p,
hsa-miR-4735-5p, hsa-miR-4736, hsa-miR-4738-3p, hsa-miR-4738-5p, hsa-miR-4739, hsa-miR-4740-3p, hsa-miR-4741, hsa-miR-4742-3p, hsa-miR-4742-5p, hsa-miR-4743-3p, hsa-miR-4744, hsa-miR-4747-3p, hsa-miR-4747-5p, hsa-miR-4748, hsa-miR-4749-3p, hsa-miR-4750-3p, hsa-miR-4751, hsa-miR-4752, hsa-miR-4753-3p, hsa-miR-4753-5p, hsa-miR-4754, hsa-miR-4755-3p, hsa-miR-4755-5p, hsa-miR-4756-3p, hsa-miR-4756-5p,
hsa-miR-4757-5p, hsa-miR-4760-5p, hsa-miR-4761-5p, hsa-miR-4762-3p, hsa-miR-4762-5p, hsa-miR-4763-3p, hsa-miR-4764-5p, hsa-miR-4766-5p, hsa-miR-4767, hsa-miR-4768-3p, hsa-miR-4768-5p, hsa-miR-4769-3p, hsa-miR-4769-5p, hsa-miR-4770, hsa-miR-4772-3p, hsa-miR-4772-5p, hsa-miR-4774-3p, hsa-miR-4775, hsa-miR-4776-3p, hsa-miR-4776-5p, hsa-miR-4778-3p, hsa-miR-4778-5p, hsa-miR-4779, hsa-miR-4780, hsa-miR-4781-3p,
hsa-miR-4783-5p, hsa-miR-4784, hsa-miR-4786-3p, hsa-miR-4786-5p, hsa-miR-4787-5p, hsa-miR-4789-3p, hsa-miR-4789-5p, hsa-miR-4790-3p, hsa-miR-4791, hsa-miR-4793-3p, hsa-miR-4793-5p, hsa-miR-4795-3p, hsa-miR-4795-5p, hsa-miR-4796-3p, hsa-miR-4797-3p, hsa-miR-4797-5p, hsa-miR-4799-3p, hsa-miR-4799-5p, hsa-miR-4800-5p, hsa-miR-4801, hsa-miR-4802-3p, hsa-miR-4802-5p, hsa-miR-4804-3p, hsa-miR-483-3p, hsa-miR-483-5p,
hsa-miR-484, hsa-miR-485-3p, hsa-miR-485-5p, hsa-miR-486-3p, hsa-miR-488-3p, hsa-miR-489-3p, hsa-miR-490-3p, hsa-miR-490-5p, hsa-miR-491-3p, hsa-miR-491-5p, hsa-miR-492, hsa-miR-493-3p, hsa-miR-493-5p, hsa-miR-494-3p, hsa-miR-495-3p, hsa-miR-495-5p, hsa-miR-496, hsa-miR-497-3p, hsa-miR-497-5p, hsa-miR-498-5p, hsa-miR-499a-5p, hsa-miR-5000-3p, hsa-miR-5001-3p, hsa-miR-5001-5p, hsa-miR-5003-3p,
hsa-miR-5003-5p, hsa-miR-5004-5p, hsa-miR-5006-3p, hsa-miR-5006-5p, hsa-miR-5007-5p, hsa-miR-5008-5p, hsa-miR-500a-3p, hsa-miR-500a-5p, hsa-miR-500b-3p, hsa-miR-500b-5p, hsa-miR-501-3p, hsa-miR-501-5p, hsa-miR-5010-3p, hsa-miR-5010-5p, hsa-miR-5011-5p, hsa-miR-502-3p, hsa-miR-502-5p, hsa-miR-503-5p, hsa-miR-504-3p, hsa-miR-504-5p, hsa-miR-505-3p, hsa-miR-506-3p, hsa-miR-506-5p, hsa-miR-507, hsa-miR-508-3p,
hsa-miR-508-5p, hsa-miR-5088-3p, hsa-miR-5088-5p, hsa-miR-5089-5p, hsa-miR-509-3p, hsa-miR-5090, hsa-miR-5091, hsa-miR-5092, hsa-miR-5094, hsa-miR-510-5p, hsa-miR-511-3p, hsa-miR-511-5p, hsa-miR-512-3p, hsa-miR-512-5p, hsa-miR-513a-3p, hsa-miR-513a-5p, hsa-miR-513b-3p, hsa-miR-513b-5p, hsa-miR-513c-3p, hsa-miR-514a-3p, hsa-miR-514b-3p, hsa-miR-515-5p, hsa-miR-516a-3p, hsa-miR-516a-5p, hsa-miR-516b-3p,
hsa-miR-5186, hsa-miR-5187-3p, hsa-miR-5187-5p, hsa-miR-5189-5p, hsa-miR-518a-5p, hsa-miR-518e-3p, hsa-miR-5190, hsa-miR-5192, hsa-miR-5193, hsa-miR-5194, hsa-miR-5196-3p, hsa-miR-5196-5p, hsa-miR-5197-3p, hsa-miR-5197-5p, hsa-miR-519a-3p, hsa-miR-519b-3p, hsa-miR-519c-3p, hsa-miR-519d-3p, hsa-miR-519d-5p, hsa-miR-519e-5p, hsa-miR-520a-3p, hsa-miR-520a-5p, hsa-miR-520b-3p, hsa-miR-520c-3p, hsa-miR-520d-3p,
hsa-miR-520d-5p, hsa-miR-520e-3p, hsa-miR-520f-3p, hsa-miR-520g-3p, hsa-miR-520h, hsa-miR-522-3p, hsa-miR-523-3p, hsa-miR-524-5p, hsa-miR-525-5p, hsa-miR-526b-3p, hsa-miR-526b-5p, hsa-miR-527, hsa-miR-532-3p, hsa-miR-539-3p, hsa-miR-539-5p, hsa-miR-541-3p, hsa-miR-541-5p, hsa-miR-542-3p, hsa-miR-542-5p, hsa-miR-543, hsa-miR-544a, hsa-miR-544b, hsa-miR-545-3p, hsa-miR-545-5p, hsa-miR-548a-3p,
hsa-miR-548a-5p, hsa-miR-548aa, hsa-miR-548ab, hsa-miR-548ac, hsa-miR-548ad-5p, hsa-miR-548ae-5p, hsa-miR-548ag, hsa-miR-548ah-5p, hsa-miR-548ai, hsa-miR-548aj-5p, hsa-miR-548ak, hsa-miR-548am-5p, hsa-miR-548an, hsa-miR-548ao-3p, hsa-miR-548ap-3p, hsa-miR-548ap-5p, hsa-miR-548aq-5p, hsa-miR-548ar-3p, hsa-miR-548ar-5p, hsa-miR-548as-3p, hsa-miR-548as-5p, hsa-miR-548at-3p, hsa-miR-548at-5p, hsa-miR-548au-5p, hsa-miR-548av-3p,
hsa-miR-548av-5p, hsa-miR-548aw, hsa-miR-548ay-3p, hsa-miR-548ay-5p, hsa-miR-548az-3p, hsa-miR-548az-5p, hsa-miR-548b-3p, hsa-miR-548b-5p, hsa-miR-548ba, hsa-miR-548bb-3p, hsa-miR-548bb-5p, hsa-miR-548c-3p, hsa-miR-548c-5p, hsa-miR-548d-3p, hsa-miR-548d-5p, hsa-miR-548e-3p, hsa-miR-548f-3p, hsa-miR-548f-5p, hsa-miR-548g-3p, hsa-miR-548g-5p, hsa-miR-548h-3p, hsa-miR-548h-5p, hsa-miR-548i, hsa-miR-548j-5p, hsa-miR-548k,
hsa-miR-548l, hsa-miR-548m, hsa-miR-548n, hsa-miR-548o-3p, hsa-miR-548o-5p, hsa-miR-548p, hsa-miR-548s, hsa-miR-548t-3p, hsa-miR-548t-5p, hsa-miR-548u, hsa-miR-548w, hsa-miR-548x-5p, hsa-miR-548y, hsa-miR-548z, hsa-miR-549a-3p, hsa-miR-550a-3p, hsa-miR-550b-2-5p, hsa-miR-551a, hsa-miR-551b-3p, hsa-miR-551b-5p, hsa-miR-552-3p, hsa-miR-552-5p, hsa-miR-555, hsa-miR-557, hsa-miR-5571-5p,
hsa-miR-558, hsa-miR-5580-3p, hsa-miR-5581-3p, hsa-miR-5581-5p, hsa-miR-5582-3p, hsa-miR-5582-5p, hsa-miR-5583-3p, hsa-miR-5584-3p, hsa-miR-5584-5p, hsa-miR-5585-3p, hsa-miR-5586-3p, hsa-miR-5586-5p, hsa-miR-5587-3p, hsa-miR-5587-5p, hsa-miR-5588-3p, hsa-miR-5588-5p, hsa-miR-5589-5p, hsa-miR-559, hsa-miR-5590-3p, hsa-miR-5590-5p, hsa-miR-561-3p, hsa-miR-562, hsa-miR-567, hsa-miR-568, hsa-miR-5680,
hsa-miR-5681a, hsa-miR-5681b, hsa-miR-5682, hsa-miR-5685, hsa-miR-5688, hsa-miR-569, hsa-miR-5690, hsa-miR-5691, hsa-miR-5692a, hsa-miR-5692b, hsa-miR-5692c, hsa-miR-5693, hsa-miR-5695, hsa-miR-5696, hsa-miR-5697, hsa-miR-5698, hsa-miR-5699-3p, hsa-miR-570-3p, hsa-miR-570-5p, hsa-miR-5700, hsa-miR-5703, hsa-miR-5704, hsa-miR-5707, hsa-miR-571, hsa-miR-572,
hsa-miR-573, hsa-miR-574-3p, hsa-miR-574-5p, hsa-miR-575, hsa-miR-576-3p, hsa-miR-576-5p, hsa-miR-577, hsa-miR-578, hsa-miR-5787, hsa-miR-579-3p, hsa-miR-580-3p, hsa-miR-580-5p, hsa-miR-581, hsa-miR-582-5p, hsa-miR-583, hsa-miR-584-3p, hsa-miR-586, hsa-miR-587, hsa-miR-588, hsa-miR-589-3p, hsa-miR-589-5p, hsa-miR-590-3p, hsa-miR-592, hsa-miR-593-3p, hsa-miR-593-5p,
hsa-miR-595, hsa-miR-597-3p, hsa-miR-597-5p, hsa-miR-599, hsa-miR-600, hsa-miR-602, hsa-miR-603, hsa-miR-605-3p, hsa-miR-605-5p, hsa-miR-607, hsa-miR-6071, hsa-miR-6072, hsa-miR-6073, hsa-miR-6077, hsa-miR-6079, hsa-miR-608, hsa-miR-6080, hsa-miR-6083, hsa-miR-6085, hsa-miR-6086, hsa-miR-6088, hsa-miR-6089, hsa-miR-6090, hsa-miR-611, hsa-miR-612,
hsa-miR-6124, hsa-miR-6125, hsa-miR-6126, hsa-miR-6127, hsa-miR-6129, hsa-miR-6130, hsa-miR-6131, hsa-miR-6132, hsa-miR-6133, hsa-miR-6134, hsa-miR-615-3p, hsa-miR-615-5p, hsa-miR-616-3p, hsa-miR-616-5p, hsa-miR-6165, hsa-miR-617, hsa-miR-619-3p, hsa-miR-619-5p, hsa-miR-621, hsa-miR-622, hsa-miR-623, hsa-miR-624-3p, hsa-miR-625-5p, hsa-miR-627-3p, hsa-miR-627-5p,
hsa-miR-629-3p, hsa-miR-629-5p, hsa-miR-633, hsa-miR-635, hsa-miR-637, hsa-miR-640, hsa-miR-642a-5p, hsa-miR-643, hsa-miR-644a, hsa-miR-646, hsa-miR-648, hsa-miR-6499-3p, hsa-miR-650, hsa-miR-6500-3p, hsa-miR-6500-5p, hsa-miR-6501-3p, hsa-miR-6501-5p, hsa-miR-6502-3p, hsa-miR-6503-5p, hsa-miR-6504-3p, hsa-miR-6505-3p, hsa-miR-6505-5p, hsa-miR-6506-5p, hsa-miR-6507-3p, hsa-miR-6508-3p,
hsa-miR-6509-3p, hsa-miR-6509-5p, hsa-miR-651-3p, hsa-miR-6510-5p, hsa-miR-6511a-3p, hsa-miR-6511a-5p, hsa-miR-6511b-3p, hsa-miR-6512-3p, hsa-miR-6513-3p, hsa-miR-6513-5p, hsa-miR-6514-3p, hsa-miR-6514-5p, hsa-miR-6515-3p, hsa-miR-6515-5p, hsa-miR-6516-5p, hsa-miR-653-3p, hsa-miR-654-3p, hsa-miR-654-5p, hsa-miR-655-3p, hsa-miR-655-5p, hsa-miR-656-5p, hsa-miR-657, hsa-miR-658, hsa-miR-659-3p, hsa-miR-659-5p,
hsa-miR-660-3p, hsa-miR-660-5p, hsa-miR-661, hsa-miR-663a, hsa-miR-663b, hsa-miR-664b-3p, hsa-miR-665, hsa-miR-668-3p, hsa-miR-670-3p, hsa-miR-6715a-3p, hsa-miR-6715b-5p, hsa-miR-6716-5p, hsa-miR-6717-5p, hsa-miR-6718-5p, hsa-miR-6719-3p, hsa-miR-6720-5p, hsa-miR-6721-5p, hsa-miR-6722-3p, hsa-miR-6722-5p, hsa-miR-6724-5p, hsa-miR-6727-3p, hsa-miR-6727-5p, hsa-miR-6728-3p, hsa-miR-6729-3p, hsa-miR-6729-5p,
hsa-miR-6730-3p, hsa-miR-6730-5p, hsa-miR-6731-5p, hsa-miR-6732-3p, hsa-miR-6732-5p, hsa-miR-6733-5p, hsa-miR-6734-3p, hsa-miR-6734-5p, hsa-miR-6735-5p, hsa-miR-6736-3p, hsa-miR-6736-5p, hsa-miR-6738-3p, hsa-miR-6738-5p, hsa-miR-6739-3p, hsa-miR-6739-5p, hsa-miR-6740-5p, hsa-miR-6741-5p, hsa-miR-6742-3p, hsa-miR-6743-5p, hsa-miR-6744-3p, hsa-miR-6745, hsa-miR-6746-3p, hsa-miR-6746-5p, hsa-miR-6747-3p, hsa-miR-6748-5p,
hsa-miR-6749-3p, hsa-miR-675-3p, hsa-miR-675-5p, hsa-miR-6751-3p, hsa-miR-6751-5p, hsa-miR-6752-5p, hsa-miR-6753-3p, hsa-miR-6753-5p, hsa-miR-6754-3p, hsa-miR-6754-5p, hsa-miR-6755-3p, hsa-miR-6755-5p, hsa-miR-6756-3p, hsa-miR-6756-5p, hsa-miR-6757-3p, hsa-miR-6757-5p, hsa-miR-6758-3p, hsa-miR-6758-5p, hsa-miR-6759-3p, hsa-miR-676-5p, hsa-miR-6760-3p, hsa-miR-6760-5p, hsa-miR-6761-5p, hsa-miR-6762-5p, hsa-miR-6763-3p,
hsa-miR-6763-5p, hsa-miR-6764-5p, hsa-miR-6765-5p, hsa-miR-6766-5p, hsa-miR-6767-3p, hsa-miR-6768-3p, hsa-miR-6768-5p, hsa-miR-6769a-5p, hsa-miR-6769b-3p, hsa-miR-6769b-5p, hsa-miR-6770-5p, hsa-miR-6771-3p, hsa-miR-6771-5p, hsa-miR-6773-3p, hsa-miR-6773-5p, hsa-miR-6774-5p, hsa-miR-6775-3p, hsa-miR-6775-5p, hsa-miR-6777-3p, hsa-miR-6778-3p, hsa-miR-6778-5p, hsa-miR-6779-3p, hsa-miR-6779-5p, hsa-miR-6780a-3p, hsa-miR-6780a-5p,
hsa-miR-6780b-3p, hsa-miR-6780b-5p, hsa-miR-6781-3p, hsa-miR-6781-5p, hsa-miR-6782-3p, hsa-miR-6782-5p, hsa-miR-6783-3p, hsa-miR-6783-5p, hsa-miR-6785-5p, hsa-miR-6787-3p, hsa-miR-6787-5p, hsa-miR-6788-3p, hsa-miR-6788-5p, hsa-miR-6789-3p, hsa-miR-6789-5p, hsa-miR-6790-3p, hsa-miR-6791-3p, hsa-miR-6791-5p, hsa-miR-6792-3p, hsa-miR-6792-5p, hsa-miR-6793-3p, hsa-miR-6794-3p, hsa-miR-6794-5p, hsa-miR-6795-3p, hsa-miR-6795-5p,
hsa-miR-6797-5p, hsa-miR-6798-5p, hsa-miR-6799-5p, hsa-miR-6800-3p, hsa-miR-6800-5p, hsa-miR-6801-3p, hsa-miR-6801-5p, hsa-miR-6802-5p, hsa-miR-6803-3p, hsa-miR-6803-5p, hsa-miR-6804-3p, hsa-miR-6804-5p, hsa-miR-6805-3p, hsa-miR-6806-5p, hsa-miR-6807-3p, hsa-miR-6807-5p, hsa-miR-6808-3p, hsa-miR-6808-5p, hsa-miR-6809-3p, hsa-miR-6809-5p, hsa-miR-6810-3p, hsa-miR-6810-5p, hsa-miR-6811-3p, hsa-miR-6812-3p, hsa-miR-6813-5p,
hsa-miR-6814-5p, hsa-miR-6815-3p, hsa-miR-6815-5p, hsa-miR-6816-5p, hsa-miR-6817-3p, hsa-miR-6817-5p, hsa-miR-6818-3p, hsa-miR-6818-5p, hsa-miR-6819-3p, hsa-miR-6820-3p, hsa-miR-6821-3p, hsa-miR-6821-5p, hsa-miR-6822-3p, hsa-miR-6823-3p, hsa-miR-6823-5p, hsa-miR-6824-5p, hsa-miR-6825-5p, hsa-miR-6826-3p, hsa-miR-6828-3p, hsa-miR-6828-5p, hsa-miR-6829-3p, hsa-miR-6829-5p, hsa-miR-6830-3p, hsa-miR-6831-5p, hsa-miR-6832-3p,
hsa-miR-6832-5p, hsa-miR-6833-3p, hsa-miR-6834-5p, hsa-miR-6835-3p, hsa-miR-6835-5p, hsa-miR-6836-3p, hsa-miR-6836-5p, hsa-miR-6837-3p, hsa-miR-6837-5p, hsa-miR-6838-5p, hsa-miR-6840-3p, hsa-miR-6842-5p, hsa-miR-6843-3p, hsa-miR-6844, hsa-miR-6845-3p, hsa-miR-6845-5p, hsa-miR-6847-3p, hsa-miR-6847-5p, hsa-miR-6848-3p, hsa-miR-6849-3p, hsa-miR-6849-5p, hsa-miR-6850-3p, hsa-miR-6850-5p, hsa-miR-6851-3p, hsa-miR-6851-5p,
hsa-miR-6852-3p, hsa-miR-6852-5p, hsa-miR-6853-3p, hsa-miR-6853-5p, hsa-miR-6854-3p, hsa-miR-6854-5p, hsa-miR-6856-3p, hsa-miR-6856-5p, hsa-miR-6857-5p, hsa-miR-6858-3p, hsa-miR-6858-5p, hsa-miR-6859-5p, hsa-miR-6860, hsa-miR-6861-3p, hsa-miR-6861-5p, hsa-miR-6864-3p, hsa-miR-6864-5p, hsa-miR-6865-3p, hsa-miR-6865-5p, hsa-miR-6866-3p, hsa-miR-6866-5p, hsa-miR-6867-3p, hsa-miR-6867-5p, hsa-miR-6868-3p, hsa-miR-6868-5p,
hsa-miR-6869-5p, hsa-miR-6870-5p, hsa-miR-6871-3p, hsa-miR-6871-5p, hsa-miR-6872-3p, hsa-miR-6873-3p, hsa-miR-6873-5p, hsa-miR-6874-3p, hsa-miR-6874-5p, hsa-miR-6875-3p, hsa-miR-6875-5p, hsa-miR-6876-5p, hsa-miR-6877-3p, hsa-miR-6877-5p, hsa-miR-6878-5p, hsa-miR-6879-3p, hsa-miR-6879-5p, hsa-miR-6880-5p, hsa-miR-6881-3p, hsa-miR-6882-5p, hsa-miR-6883-5p, hsa-miR-6884-5p, hsa-miR-6885-3p, hsa-miR-6885-5p, hsa-miR-6886-3p,
hsa-miR-6887-3p, hsa-miR-6887-5p, hsa-miR-6888-3p, hsa-miR-6888-5p, hsa-miR-6889-3p, hsa-miR-6890-3p, hsa-miR-6891-3p, hsa-miR-6891-5p, hsa-miR-6892-3p, hsa-miR-6892-5p, hsa-miR-6893-5p, hsa-miR-6894-5p, hsa-miR-6895-3p, hsa-miR-6895-5p, hsa-miR-7-1-3p, hsa-miR-7-2-3p, hsa-miR-7-5p, hsa-miR-708-5p, hsa-miR-7106-5p, hsa-miR-7107-3p, hsa-miR-7107-5p, hsa-miR-7108-3p, hsa-miR-7108-5p, hsa-miR-7109-3p, hsa-miR-7109-5p,
hsa-miR-7110-3p, hsa-miR-7110-5p, hsa-miR-7111-3p, hsa-miR-7111-5p, hsa-miR-7112-3p, hsa-miR-7113-3p, hsa-miR-7113-5p, hsa-miR-7114-3p, hsa-miR-7114-5p, hsa-miR-7150, hsa-miR-7151-3p, hsa-miR-7151-5p, hsa-miR-7152-3p, hsa-miR-7152-5p, hsa-miR-7153-5p, hsa-miR-7154-3p, hsa-miR-7155-3p, hsa-miR-7156-3p, hsa-miR-7156-5p, hsa-miR-7158-3p, hsa-miR-7159-3p, hsa-miR-7159-5p, hsa-miR-7160-3p, hsa-miR-7160-5p, hsa-miR-7161-5p,
hsa-miR-7162-3p, hsa-miR-7162-5p, hsa-miR-744-3p, hsa-miR-744-5p, hsa-miR-7515, hsa-miR-758-3p, hsa-miR-760, hsa-miR-761, hsa-miR-762, hsa-miR-764, hsa-miR-765, hsa-miR-766-3p, hsa-miR-766-5p, hsa-miR-767-3p, hsa-miR-767-5p, hsa-miR-769-3p, hsa-miR-769-5p, hsa-miR-7703, hsa-miR-7704, hsa-miR-7843-3p, hsa-miR-7843-5p, hsa-miR-7844-5p, hsa-miR-7845-5p, hsa-miR-7847-3p, hsa-miR-7848-3p,
hsa-miR-7849-3p, hsa-miR-7850-5p, hsa-miR-7851-3p, hsa-miR-7854-3p, hsa-miR-7855-5p, hsa-miR-7856-5p, hsa-miR-7974, hsa-miR-7977, hsa-miR-8052, hsa-miR-8054, hsa-miR-8055, hsa-miR-8056, hsa-miR-8057, hsa-miR-8059, hsa-miR-8061, hsa-miR-8062, hsa-miR-8063, hsa-miR-8064, hsa-miR-8065, hsa-miR-8068, hsa-miR-8070, hsa-miR-8072, hsa-miR-8073, hsa-miR-8079, hsa-miR-8081,
hsa-miR-8082, hsa-miR-8083, hsa-miR-8084, hsa-miR-8085, hsa-miR-8089, hsa-miR-8485, hsa-miR-873-3p, hsa-miR-873-5p, hsa-miR-874-3p, hsa-miR-874-5p, hsa-miR-875-5p, hsa-miR-876-3p, hsa-miR-877-3p, hsa-miR-877-5p, hsa-miR-885-3p, hsa-miR-885-5p, hsa-miR-887-5p, hsa-miR-888-5p, hsa-miR-889-3p, hsa-miR-889-5p, hsa-miR-890, hsa-miR-891a-3p, hsa-miR-891b, hsa-miR-9-5p, hsa-miR-922,
hsa-miR-924, hsa-miR-92a-1-5p, hsa-miR-92a-2-5p, hsa-miR-92a-3p, hsa-miR-92b-3p, hsa-miR-92b-5p, hsa-miR-93-3p, hsa-miR-93-5p, hsa-miR-935, hsa-miR-936, hsa-miR-937-5p, hsa-miR-938, hsa-miR-939-3p, hsa-miR-939-5p, hsa-miR-940, hsa-miR-941, hsa-miR-942-5p, hsa-miR-943, hsa-miR-944, hsa-miR-95-5p, hsa-miR-9500, hsa-miR-96-5p, hsa-miR-98-3p, hsa-miR-98-5p, hsa-miR-99a-5p
